Organism: Caenorhabditis elegans
Source: WormBase phenotype annotations

Genes whose perturbation gives this phenotype (8):
- fncm-1 (FANCM (Fanconi anemia complex component M) homolog): (allele) WBPaper00035602
- fnci-1 (FANCI helical domain-containing protein): (allele) WBPaper00035602
- skn-1 (BZIP domain-containing protein;Protein skinhead-1): (RNAi) WBPaper00028487
- fah-1 (Fumarylacetoacetase): (RNAi) WBPaper00036083
- ubql-1 (Ubiquilin): (RNAi) WBPaper00035294
- aip-1 (AN1-type domain-containing protein): (RNAi) WBPaper00028487
- fcd-2 (FANCD2): (allele) WBPaper00035602
- ubxn-4 (UBX domain-containing protein 4): (RNAi) WBPaper00035294

Further genes annotated to more specific terms (1):
spat-3

Phenotype: protein ubiquitination variant
Variations in the process by which one or more ubiquitin moieties are added to a protein, compared to control.
Identifier: WBPhenotype:0001865
Parent terms: is a protein modification variant
Child terms with annotated genes: histone ubiquitination variant (1)
